Organism: Gallus gallus
Source: Gene Ontology annotations
Aspect: biological process
Evidence codes: IEA electronic annotation

Genes annotated directly (1):
- PKD1 (polycystin 1, transient receptor potential channel interacting): involved in, IEA

GO term: metanephric distal tubule morphogenesis
The process in which the anatomical structures of a metanephric distal tubule are generated and organized. The metanephric distal tubule is a metanephric nephron tubule that begins at the macula densa and extends to the metanephric connecting tubule.
Identifier: GO:0072287
Parent terms: is a distal tubule morphogenesis; is a metanephric nephron tubule morphogenesis; part of metanephric distal tubule development
